microRNA set: RP11-498D10.6
Species: Homo sapiens
Database: miEAA, NPInter mature

microRNAs (4):
hsa-miR-106a-3p, hsa-miR-21-3p, hsa-miR-340-5p, hsa-miR-590-3p
